Organism: Homo sapiens
Source: miEAA, MNDR precursor

microRNAs (540):
hsa-mir-3179-3 hsa-mir-103b-2 hsa-mir-1180 hsa-mir-196b hsa-mir-216a hsa-mir-519a-1 hsa-mir-500b hsa-mir-1301 hsa-mir-214 hsa-mir-1245b hsa-mir-34b hsa-mir-451b hsa-mir-143 hsa-mir-181c hsa-mir-7-2 hsa-mir-129-1 hsa-mir-484 hsa-mir-499a hsa-mir-452 hsa-mir-622 hsa-mir-485 hsa-mir-199a-1 hsa-mir-718 hsa-mir-152 hsa-mir-519a-2
hsa-mir-378h hsa-mir-198 hsa-mir-302d hsa-mir-1233-2 hsa-mir-376a-2 hsa-mir-595 hsa-mir-545 hsa-mir-369 hsa-mir-144 hsa-mir-28 hsa-mir-449c hsa-mir-516a-1 hsa-mir-513c hsa-mir-550a-3 hsa-mir-372 hsa-mir-7-3 hsa-mir-492 hsa-mir-624 hsa-mir-29a hsa-mir-648 hsa-mir-449b hsa-mir-450a-1 hsa-mir-1299 hsa-mir-26a-1 hsa-mir-22
hsa-mir-1302-8 hsa-mir-128-2 hsa-mir-3179-2 hsa-mir-299 hsa-mir-500a hsa-mir-376a-1 hsa-mir-659 hsa-mir-95 hsa-mir-449a hsa-mir-1236 hsa-mir-300 hsa-mir-501 hsa-mir-885 hsa-mir-520b hsa-mir-542 hsa-mir-200c hsa-mir-137 hsa-mir-409 hsa-mir-204 hsa-mir-520e hsa-mir-3148 hsa-mir-767 hsa-mir-539 hsa-mir-520c hsa-mir-3186
hsa-mir-1183 hsa-mir-647 hsa-mir-425 hsa-mir-635 hsa-mir-19b-1 hsa-mir-520f hsa-mir-1302-2 hsa-mir-517a hsa-mir-215 hsa-mir-1273c hsa-mir-548d-2 hsa-mir-510 hsa-mir-561 hsa-mir-378i hsa-mir-140 hsa-mir-196a-1 hsa-mir-423 hsa-mir-126 hsa-mir-33b hsa-mir-181a-2 hsa-mir-100 hsa-mir-297 hsa-mir-526b hsa-mir-519c hsa-mir-222
hsa-mir-125b-2 hsa-mir-3130-2 hsa-mir-518a-2 hsa-mir-526a-1 hsa-mir-30e hsa-mir-617 hsa-mir-324 hsa-mir-27b hsa-mir-1231 hsa-mir-3163 hsa-mir-326 hsa-mir-378d-2 hsa-mir-514a-2 hsa-mir-942 hsa-mir-224 hsa-mir-593 hsa-mir-526a-2 hsa-mir-142 hsa-mir-320d-2 hsa-mir-503 hsa-mir-431 hsa-mir-338 hsa-mir-20b hsa-mir-194-1 hsa-mir-603
hsa-mir-711 hsa-mir-325 hsa-mir-520h hsa-mir-24-2 hsa-mir-376c hsa-let-7a-1 hsa-mir-24-1 hsa-mir-494 hsa-mir-548a-1 hsa-mir-130b hsa-mir-612 hsa-mir-640 hsa-mir-521-2 hsa-mir-188 hsa-mir-601 hsa-mir-362 hsa-mir-182 hsa-mir-874 hsa-mir-4306 hsa-mir-650 hsa-mir-493 hsa-mir-657 hsa-mir-498 hsa-mir-17 hsa-mir-93
hsa-mir-1302-4 hsa-mir-302f hsa-mir-658 hsa-mir-339 hsa-mir-106a hsa-mir-18a hsa-mir-320c-2 hsa-mir-3179-1 hsa-mir-3151 hsa-mir-523 hsa-mir-1207 hsa-mir-509-1 hsa-mir-136 hsa-mir-30c-2 hsa-mir-1266 hsa-mir-550b-1 hsa-mir-602 hsa-mir-432 hsa-mir-1469 hsa-mir-564 hsa-mir-575 hsa-mir-1202 hsa-mir-29b-2 hsa-let-7f-2 hsa-mir-1229
hsa-mir-570 hsa-mir-181d hsa-mir-517c hsa-mir-1302-7 hsa-mir-199a-2 hsa-mir-186 hsa-mir-105-2 hsa-mir-345 hsa-mir-744 hsa-mir-633 hsa-mir-571 hsa-mir-941-1 hsa-mir-668 hsa-mir-296 hsa-mir-217 hsa-mir-181a-1 hsa-mir-320b-2 hsa-mir-548b hsa-mir-873 hsa-mir-194-2 hsa-mir-190a hsa-mir-1249 hsa-mir-330 hsa-mir-1224 hsa-mir-196a-2
hsa-mir-486-2 hsa-mir-128-1 hsa-mir-184 hsa-mir-223 hsa-let-7a-2 hsa-mir-508 hsa-mir-629 hsa-mir-1303 hsa-let-7e hsa-mir-450b hsa-mir-1181 hsa-mir-1471 hsa-mir-596 hsa-mir-15b hsa-mir-205 hsa-mir-149 hsa-mir-154 hsa-mir-342 hsa-mir-544b hsa-mir-1302-6 hsa-mir-3196 hsa-mir-520g hsa-mir-221 hsa-mir-519e hsa-mir-608
hsa-mir-663b hsa-mir-944 hsa-mir-548a-2 hsa-mir-616 hsa-mir-574 hsa-mir-455 hsa-mir-99b hsa-mir-515-1 hsa-mir-103a-2 hsa-mir-138-1 hsa-mir-302a hsa-mir-935 hsa-mir-19a hsa-mir-9-3 hsa-mir-379 hsa-mir-520d hsa-mir-185 hsa-mir-450a-2 hsa-mir-99a hsa-mir-2110 hsa-mir-200a hsa-mir-448 hsa-mir-551a hsa-mir-611 hsa-mir-96
hsa-mir-10a hsa-mir-135a-2 hsa-mir-654 hsa-mir-520a hsa-mir-122 hsa-mir-320c-1 hsa-mir-138-2 hsa-mir-187 hsa-mir-671 hsa-mir-489 hsa-mir-675 hsa-mir-454 hsa-mir-548c hsa-mir-374b hsa-mir-30c-1 hsa-mir-197 hsa-mir-1271 hsa-mir-208a hsa-mir-3130-1 hsa-mir-29b-1 hsa-mir-4257 hsa-mir-9-2 hsa-mir-569 hsa-mir-101-1 hsa-mir-1246
hsa-mir-23a hsa-mir-765 hsa-mir-544a hsa-mir-632 hsa-mir-513a-1 hsa-mir-758 hsa-mir-527 hsa-mir-516b-1 hsa-mir-34c hsa-mir-513a-2 hsa-mir-938 hsa-mir-630 hsa-mir-1247 hsa-mir-584 hsa-mir-211 hsa-mir-21 hsa-mir-1285-2 hsa-mir-1245a hsa-mir-1227 hsa-mir-518b hsa-mir-331 hsa-mir-127 hsa-mir-384 hsa-mir-592 hsa-mir-193b
hsa-mir-20a hsa-mir-16-2 hsa-mir-590 hsa-mir-3940 hsa-mir-218-1 hsa-mir-323b hsa-mir-487a hsa-mir-1302-3 hsa-mir-92a-1 hsa-mir-200b hsa-mir-411 hsa-mir-337 hsa-mir-637 hsa-mir-146a hsa-mir-525 hsa-mir-1228 hsa-let-7d hsa-mir-922 hsa-mir-133a-2 hsa-mir-1-1 hsa-mir-1297 hsa-mir-340 hsa-mir-26a-2 hsa-mir-512-2 hsa-mir-329-1
hsa-mir-548d-1 hsa-mir-769 hsa-mir-199b hsa-mir-548a-3 hsa-mir-1233-1 hsa-mir-130a hsa-mir-30a hsa-mir-1296 hsa-mir-145 hsa-mir-518e hsa-mir-514a-3 hsa-mir-320b-1 hsa-mir-518c hsa-mir-301b hsa-mir-16-1 hsa-mir-1234 hsa-mir-141 hsa-mir-941-4 hsa-mir-1256 hsa-mir-511 hsa-mir-521-1 hsa-mir-148b hsa-mir-505 hsa-mir-424 hsa-mir-26b
hsa-mir-134 hsa-mir-129-2 hsa-mir-153-1 hsa-mir-7-1 hsa-mir-1322 hsa-mir-218-2 hsa-mir-323a hsa-mir-516a-2 hsa-mir-335 hsa-mir-328 hsa-mir-491 hsa-mir-378d-1 hsa-mir-32 hsa-mir-1302-1 hsa-mir-216b hsa-mir-106b hsa-mir-433 hsa-mir-572 hsa-mir-320e hsa-mir-125a hsa-mir-1827 hsa-mir-212 hsa-mir-378a hsa-mir-516b-2 hsa-mir-1285-1
hsa-mir-495 hsa-mir-363 hsa-mir-151b hsa-mir-105-1 hsa-mir-497 hsa-mir-183 hsa-mir-192 hsa-mir-655 hsa-mir-133a-1 hsa-mir-1909 hsa-mir-518f hsa-mir-662 hsa-mir-25 hsa-mir-661 hsa-mir-524 hsa-mir-1275 hsa-mir-582 hsa-mir-135b hsa-mir-504 hsa-mir-181b-2 hsa-mir-155 hsa-mir-301a hsa-mir-550b-2 hsa-mir-550a-2 hsa-mir-610
hsa-mir-600 hsa-mir-320d-1 hsa-mir-202 hsa-mir-374a hsa-mir-636 hsa-mir-1286 hsa-mir-512-1 hsa-mir-376b hsa-mir-378f hsa-mir-98 hsa-mir-941-3 hsa-mir-150 hsa-mir-515-2 hsa-mir-605 hsa-mir-195 hsa-mir-206 hsa-let-7g hsa-mir-302e hsa-mir-298 hsa-mir-377 hsa-mir-591 hsa-mir-1305 hsa-mir-519b hsa-mir-652 hsa-mir-1-2
hsa-mir-614 hsa-mir-663a hsa-mir-30b hsa-mir-550a-1 hsa-mir-421 hsa-mir-567 hsa-mir-933 hsa-mir-302c hsa-mir-499b hsa-mir-31 hsa-mir-490 hsa-mir-191 hsa-mir-124-1 hsa-let-7a-3 hsa-mir-483 hsa-mir-381 hsa-mir-365a hsa-mir-1293 hsa-mir-153-2 hsa-mir-378e hsa-mir-487b hsa-mir-619 hsa-mir-429 hsa-mir-34a hsa-mir-1258
hsa-mir-557 hsa-mir-135a-1 hsa-mir-371a hsa-mir-660 hsa-mir-509-2 hsa-mir-193a hsa-mir-583 hsa-mir-642a hsa-mir-519d hsa-let-7c hsa-mir-599 hsa-mir-552 hsa-mir-329-2 hsa-mir-621 hsa-mir-370 hsa-mir-29c hsa-mir-190b hsa-mir-302b hsa-mir-641 hsa-mir-1290 hsa-mir-101-2 hsa-mir-509-3 hsa-mir-506 hsa-mir-383 hsa-mir-18b
hsa-mir-181b-1 hsa-mir-147b hsa-mir-532 hsa-mir-708 hsa-mir-367 hsa-let-7b hsa-mir-628 hsa-let-7i hsa-mir-151a hsa-mir-92a-2 hsa-mir-346 hsa-mir-422a hsa-mir-124-3 hsa-mir-365b hsa-mir-2355 hsa-mir-19b-2 hsa-mir-148a hsa-mir-410 hsa-mir-30d hsa-mir-627 hsa-mir-139 hsa-mir-373 hsa-mir-125b-1 hsa-mir-382 hsa-mir-518a-1
hsa-mir-23b hsa-mir-361 hsa-mir-589 hsa-mir-625 hsa-mir-513b hsa-mir-642b hsa-mir-210 hsa-mir-103a-1 hsa-mir-522 hsa-mir-1179 hsa-mir-1260a hsa-mir-147a hsa-mir-132 hsa-mir-577 hsa-mir-146b hsa-mir-92b hsa-mir-1302-5 hsa-mir-1323 hsa-mir-9-1 hsa-mir-507 hsa-mir-15a hsa-mir-615 hsa-mir-2861 hsa-mir-638 hsa-mir-502
hsa-mir-646 hsa-mir-103b-1 hsa-mir-10b hsa-mir-1287 hsa-mir-124-2 hsa-mir-488 hsa-let-7f-1 hsa-mir-27a hsa-mir-1915 hsa-mir-208b hsa-mir-598 hsa-mir-378g hsa-mir-760 hsa-mir-514a-1 hsa-mir-766

microRNA set: Liver cirrhosis
